Organism: Rattus norvegicus
Source: Gene Ontology annotations
Aspect: biological process
Evidence codes: ISO sequence orthology

Genes annotated directly (1):
- Fcgr2b (Fc gamma receptor 2B): acts upstream of or within, ISO

GO term: negative regulation of type I hypersensitivity
Any process that stops, prevents, or reduces the rate of type I hypersensitivity, a type of inflammatory response.
Identifier: GO:0001811
Synonyms: down regulation of type I hypersensitivity; down-regulation of type I hypersensitivity; downregulation of type I hypersensitivity
Parent terms: is a regulation of type I hypersensitivity; is a negative regulation of hypersensitivity; is a negative regulation of immunoglobulin mediated immune response
Regulates: negatively regulates type I hypersensitivity
